aggressive periodontitis
Rattus norvegicus, Alliance of Genome Resources disease annotations

A periodontitis that is characterized by rapid attachment loss and bone destruction in the presence of little local factors such as dental plaque and dental calculus resulting in inflammation and a loss of periodontium.

Identifier: DOID:1474
Synonyms: circumpubertal periodontitis; early-onset periodontitis; JP; JPD; Juvenile Periodontitis; PPP
Parent terms: is a periodontitis
Child terms with annotated genes: aggressive periodontitis 1 (1)
Evidence codes: IEA electronic annotation

Associated genes (17):
- Brinp3 (BMP/retinoic acid inducible neural specific 3): marker via orthology, IEA based on BRINP3 (Hsa)
- Ccl12 (C-C motif chemokine ligand 12): implicated via orthology, IEA based on CCL2 (Hsa)
- Ccl2 (C-C motif chemokine ligand 2): implicated via orthology, IEA based on CCL2 (Hsa)
- Ccr2 (C-C motif chemokine receptor 2): implicated via orthology, IEA based on CCR2 (Hsa)
- Col1a1 (collagen type I alpha 1 chain): implicated via orthology, IEA based on COL1A1 (Hsa)
- Crp (C-reactive protein): marker via orthology, IEA based on CRP (Hsa)
- Gstm1 (glutathione S-transferase mu 1): implicated via orthology, IEA based on GSTM1 (Hsa)
- Gstm2 (glutathione S-transferase mu 2): implicated via orthology, IEA based on GSTM1 (Hsa)
- Gstt1 (glutathione S-transferase theta 1): implicated via orthology, IEA based on GSTT1 (Hsa)
- Il10 (interleukin 10): marker via orthology, IEA based on IL10 (Hsa)
- Il1r2 (interleukin 1 receptor type 2): marker via orthology, IEA based on IL1R2 (Hsa)
- Il2 (interleukin 2): marker via orthology, IEA based on IL2 (Hsa)
- Il6 (interleukin 6): implicated via orthology, IEA based on IL6 (Hsa)
- LOC100911252 (peptidyl-prolyl cis-trans isomerase A-like): marker via orthology, IEA based on PPIA (Hsa)
- Postn (periostin): implicated via orthology, IEA based on Postn (Mmu)
- Ppia (peptidylprolyl isomerase A): marker via orthology, IEA based on PPIA (Hsa)
- Ppial4d (peptidylprolyl isomerase A (cyclophilin A)-like 4D): marker via orthology, IEA based on PPIA (Hsa)

Further genes annotated to more specific terms (1):
Ctsc
